# Thex_452, allen brain

Organism: Homo sapiens
Source: Human Reference Atlas ASCT+B tables
Organ: allen brain
References: Siletti, Kimberly et al. 2022. "Transcriptomic diversity of cell types across the adult human brain." bioRxiv. https://doi.org/10.1101/2022.10.12.511898; https://doi.org/10.1101/2022.10.12.511898

Gene markers (3):
- HPSE2 (heparanase 2 (inactive))
- PVALB (parvalbumin)
- ITM2A (integral membrane protein 2A)

Located in: thalamus
